Organism: Saccharomyces cerevisiae S288C
Source: Saccharomyces Genome Database phenotype annotations

Genes whose perturbation gives this phenotype (1):
- NPC2 (sterol transporter): null, classical genetics, no change in lipid (phosphatidylcholine) internalization and transport to the vacuole PMID:16278452

Phenotype: small molecule transport: normal (phosphatidylcholine)
Parent terms: is a small molecule transport: normal
